Transcription factor: ZBTB9 (zinc finger and BTB domain containing 9)
Species: Homo sapiens
Database: ChEA3 tissue library, pancreas
Content: genes co-expressed with the factor in samples of this tissue

Co-expressed genes (300):
TWNK, MARS2, BYSL, GEMIN4, ZNF416, USP39, ABCF2, URB2, CSTF2, MCTS2, CCT7, PRMT5, PSMD2, WRAP53, PPP2R5D, ZC3HC1, UNG, ATIC, CCT3, POLDIP2, CCNE1, IMMT, ATP5F1B, CCDC134, SSRP1,
CENPO, TUBA1C, SAE1, TOMM40L, ZNF202, STIP1, FANCE, DOLPP1, PHF13, MCM2, WDCP, AHCY, SUV39H1, HASPIN, ZSWIM3, TMEM185B, POLR1B, NHEJ1, PTDSS1, EIF5A, DCLRE1B, NCAPH, TUBA1B, TRAIP, NOLC1,
SLC25A1P5, CDC20, PRPF4, GEMIN5, CDC25A, E2F3, ZKSCAN4, DLAT, ERLIN1, CCT5, ALAS1, PREP, MTA2, ZFP69B, RPA1, MRPL37, NSDHL, POFUT1, FAM53A, PGAM1, NUP93, PSRC1, CDCA5, TXNRD3, ERAL1,
DPAGT1, FANCG, PA2G4, PARS2, ZW10, CDCA8, METTL13, CS, KIF24, XRCC5, TSR1, EPOP, PARP1, PPM1G, CTPS1, NUDCD1, ORC1, RAD54L, KIF2C, HNRNPAB, ATP5MF-PTCD1, TIMELESS, XPO5, MCMBP, CABLES2,
TUBB, MCM3, TDP1, ALYREF, RNF26, GTF2E1, NEMP1, PCOLCE2, C4orf46, RIOX1, ACTRT3, KIFC1, CCT2, HMBS, KDM4D, FAM187A, ENO1, STIMATE, DDX31, SNRPB, DAXX, SLC35F2, RPLP0, BUD13, POC1A,
TYMS, ULBP3, PRIM2, SRM, EIF4G1, HSP90AB1, LRRC46, NCBP2, UCK2, SH2D5, PPAT, GNPDA1, PGBD1, USP10, FIGNL1, METAP1, EFTUD2, TMX2, UTP4, RACGAP1, CDK2, DUS2, PRMT3, MSH2, DAMA-236L13.20,
DPH2, SPAG5, NONO, RPUSD4, ARHGAP19, AIMP2, MRPL49, CENPA, LAS1L, BIRC5, HNRNPF, JPT2, TCTN3, CDCA4, NCAPD3, PPIL1, TRIM32, CPSF3, WBP1LP2, RNASEH2A, DSCC1, TUBG1, AC083899.3, CDC23, CENPH,
VDAC1, PSMD13, ZNF239, NKRF, RFC2, TEDC2, RUVBL1, ADO, FKBPL, NDC1, RFWD3, MED20, IPO11, BANF1, PSMD11, H2AX, ILF2, NAT10, SPDL1, FAF2, NEDD1, AURKB, RACK1, AURKA, C9orf40,
POLE3, IPO4, IARS2, AC069282.6, CCT4, DLK2, TRIP13, NFYA, OPRL1, AIFM1, POP1, MYBL2, CDC25C, CHCHD4, PLK1, B3GLCT, RAD51, DOLK, KIF22, RCC1, NOB1, ETV5, TAF5, RAN, EIF3I,
BZW2, UTP18, CDK4, HSF2BP, TSSK5P, PSME3, SEPHS1, MRPS27, MAP6D1, PSMB4, HEATR1, HROB, CNOT6, ELAC2, PIMREG, CERS2, AVEN, FEN1, INTS7, PAICS, NSUN2, CDC7, LRRC20, HDAC3, BCL2L12,
TOE1, WDR5, PHB1, CPOX, DTL, LBR, FADD, GOT2, TTI1, DNAJC11, CAP2, TBCE, RFC5, LRRC59, C5orf22, KIF20A, MAP3K7, VCP, CTNNBL1, SPDYE12, AASDHPPT, PSAT1, G3BP1, TEX19, WDR46,
DSN1, RRS1, CDCA7L, RP11-343C2.11, PARP16, STOML2, ERFE, CIB2, KPNA2, MTRR, WDR77, MGME1, PRELID1, TTC4, SIGMAR1, TACO1, CSPG5, AMMECR1L, MELK, NCAPG2, EIF3FP3, SNX12, GOT1, HSPA8, DARS2
